# ps1

Organism: Homo sapiens
Source: Harmonizome dataset GeneRIF Biological Term Annotations
Set type: biological term
Association: gene-biological term associations from literature-supported statements describing functions of genes
Measurement: association by literature curation

Genes (30):
- ACHE (acetylcholinesterase (Yt blood group))
- ADAM10 (ADAM metallopeptidase domain 10)
- APBA1 (amyloid beta precursor protein binding family A member 1)
- APBA2 (amyloid beta precursor protein binding family A member 2)
- APBA3 (amyloid beta precursor protein binding family A member 3)
- APOE (apolipoprotein E)
- APP (amyloid beta precursor protein)
- ATP2A2 (ATPase sarcoplasmic/endoplasmic reticulum Ca2+ transporting 2)
- CHD3 (chromodomain helicase DNA binding protein 3)
- CTNNB1 (catenin beta 1)
- EIF2AK4 (eukaryotic translation initiation factor 2 alpha kinase 4)
- GHR (growth hormone receptor)
- HTRA2 (HtrA serine peptidase 2)
- IL1R1 (interleukin 1 receptor type 1)
- IL1RN (interleukin 1 receptor antagonist)
- IRAK2 (interleukin 1 receptor associated kinase 2)
- KRT1 (keratin 1)
- MAPT (microtubule associated protein tau)
- NOTCH1 (notch receptor 1)
- NTRK1 (neurotrophic receptor tyrosine kinase 1)
- NUP62 (nucleoporin 62)
- PSEN1 (presenilin 1)
- PSEN2 (presenilin 2)
- PSENEN (presenilin enhancer, gamma-secretase subunit)
- PTGER4 (prostaglandin E receptor 4)
- SEC13 (SEC13 homolog, nuclear pore and COPII component)
- TGFBR1 (transforming growth factor beta receptor 1)
- TP53 (tumor protein p53)
- TRAF6 (TNF receptor associated factor 6)
- UBQLN1 (ubiquilin 1)
